# Lack of skin elasticity

Organism: Homo sapiens
Source: Human Phenotype Ontology gene annotations

Genes with this phenotype in their diseases (25):
- ABCA12 (ATP binding cassette subfamily A member 12): Lamellar ichthyosis (ORPHA:313, very frequent)
- ABCC6 (ATP binding cassette subfamily C member 6): Pseudoxanthoma elasticum (ORPHA:758, very frequent)
- ADAMTSL2 (ADAMTS like 2): geleophysic dysplasia 1 (OMIM:231050)
- ALOX12B (arachidonate 12-lipoxygenase, 12R type): Lamellar ichthyosis (ORPHA:313, very frequent)
- ALOXE3 (arachidonate epidermal lipoxygenase 3): Lamellar ichthyosis (ORPHA:313, very frequent)
- ASPRV1 (aspartic peptidase retroviral like 1): Lamellar ichthyosis (ORPHA:313, very frequent)
- CYP4F22 (cytochrome P450 family 4 subfamily F member 22): Lamellar ichthyosis (ORPHA:313, very frequent)
- EFEMP2 (EGF-like fibulin extracellular matrix protein 2): Autosomal recessive cutis laxa type 1 (ORPHA:90349, very frequent)
- ENPP1 (ectonucleotide pyrophosphatase/phosphodiesterase 1): Pseudoxanthoma elasticum (ORPHA:758, very frequent)
- FBLN5 (fibulin 5): Autosomal recessive cutis laxa type 1 (ORPHA:90349, very frequent)
- FBN1 (fibrillin 1): Weill-Marchesani syndrome 2, dominant (OMIM:608328, 1/1); Stiff skin syndrome (ORPHA:2833, very frequent)
- HRAS (HRas proto-oncogene, GTPase): Costello syndrome (ORPHA:3071, very frequent)
- LIPN (lipase family member N): Lamellar ichthyosis (ORPHA:313, very frequent)
- LMNA (lamin A/C): Hutchinson-Gilford progeria syndrome (ORPHA:740, frequent); Atypical Werner syndrome (ORPHA:79474, very frequent); Mandibuloacral dysplasia with type A lipodystrophy (ORPHA:90153, occasional)
- LSS (lanosterol synthase): Autosomal recessive palmoplantar keratoderma and congenital alopecia (ORPHA:1366, very frequent)
- LTBP1 (latent transforming growth factor beta binding protein 1): Autosomal recessive cutis laxa type 1 (ORPHA:90349, very frequent)
- NIPAL4 (NIPA like domain containing 4): Lamellar ichthyosis (ORPHA:313, very frequent)
- POLD1 (DNA polymerase delta 1, catalytic subunit): mandibular hypoplasia-deafness-progeroid syndrome (OMIM:615381, 4/4)
- PYCR1 (pyrroline-5-carboxylate reductase 1): autosomal recessive cutis laxa type 2B (OMIM:612940, 5/5)
- SDR9C7 (short chain dehydrogenase/reductase family 9C member 7): Lamellar ichthyosis (ORPHA:313, very frequent)
- SMARCAD1 (SNF2 related chromatin remodeling ATPase with DExD box 1): Huriez syndrome (ORPHA:384, very frequent)
- SULT2B1 (sulfotransferase family 2B member 1): Lamellar ichthyosis (ORPHA:313, very frequent)
- TGM1 (transglutaminase 1): Acral self-healing collodion baby (ORPHA:281127, very frequent); Lamellar ichthyosis (ORPHA:313, very frequent)
- WRN (WRN RecQ like helicase): Werner syndrome (ORPHA:902, frequent)
- ZMPSTE24 (zinc metallopeptidase STE24): Hutchinson-Gilford progeria syndrome (ORPHA:740, frequent)

Further genes annotated to more specific terms (37):
- SPEN (spen family transcriptional repressor)
- BGN (biglycan)
- ATRX (ATRX chromatin remodeler)
- ARMC5 (armadillo repeat containing 5)
- COL5A2 (collagen type V alpha 2 chain)
- TERT (telomerase reverse transcriptase)
- ZNRF3 (zinc and ring finger 3)
- KDM1A (lysine demethylase 1A)
- COL1A1 (collagen type I alpha 1 chain)
- SMAD2 (SMAD family member 2)
- NR3C1 (nuclear receptor subfamily 3 group C member 1)
- PRKAR1A (protein kinase cAMP-dependent type I regulatory subunit alpha)
- CTNNB1 (catenin beta 1)
- FBXO11 (F-box protein 11)
- PSMD12 (proteasome 26S subunit, non-ATPase 12)
- TGFB3 (transforming growth factor beta 3)
- PDE11A (phosphodiesterase 11A)
- USP8 (ubiquitin specific peptidase 8)
- TGFB2 (transforming growth factor beta 2)
- COPB1 (coat protein complex I subunit beta 1)
- TP53 (tumor protein p53)
- AIP (AHR interacting HSP90 co-chaperone)
- TGFBR1 (transforming growth factor beta receptor 1)
- IPO8 (importin 8)
- BRAF (B-Raf proto-oncogene, serine/threonine kinase)
- SMAD3 (SMAD family member 3)
- CHD8 (chromodomain helicase DNA binding protein 8)
- COL5A1 (collagen type V alpha 1 chain)
- GNAS (GNAS complex locus)
- LOX (lysyl oxidase)
- USP48 (ubiquitin specific peptidase 48)
- CUL4B (cullin 4B)
- CDKN2A (cyclin dependent kinase inhibitor 2A)
- TNXB (tenascin XB)
- TGFBR2 (transforming growth factor beta receptor 2)
- CDH23 (cadherin related 23)
- DLG4 (discs large MAGUK scaffold protein 4)

Identifier: HP:0100679
Parent terms: is a Abnormal elasticity of skin
Child terms with annotated genes: Striae distensae (40)
